PMC3228878__F1
Homo sapiens, Harmonizome dataset PFOCR Pathway Figure Associations 2024

Several types of TG2-containing adhesive / signaling complexes present on the cell surface (Pathway Figure Optical Character Recognition, )

Study: PMC3228878
Link: https://pfocr.wikipathways.org/figures/PMC3228878__F1.html
Set type: pathway
Association: protein-pathway associations extracted from figures in published literature
Measurement: association by literature curation

Genes (7):
AKT1 CTNNB1 LRP1 LRP5 LRP6 RHOA SRC
